Organism: Homo sapiens
Source: DSigDB
Evidence: ChEMBL activity

Targets (1):
- NFE2L2 (NFE2 like bZIP transcription factor 2): Potency 145.8 nM

Compound: Pyridaben
